Limited elbow movement
Homo sapiens, Human Phenotype Ontology gene annotations

Identifier: HP:0002996
Synonyms: Decreased elbow mobility; Limited elbow mobility; Restricted elbow motion
Parent terms: is a Limitation of joint mobility; is a Abnormal elbow physiology
Child terms with annotated genes: Limited elbow extension (57); Elbow flexion contracture (97); Limited elbow flexion (11); Limited pronation/supination of forearm (12)

Genes with this phenotype in their diseases (22):
- B3GALT6 (beta-1,3-galactosyltransferase 6): Ehlers-Danlos syndrome, spondylodysplastic type, 2 (OMIM:615349, 4/4); spondyloepimetaphyseal dysplasia with joint laxity, type 1, with or without fractures (OMIM:271640, 4/6)
- B3GLCT (beta 3-glucosyltransferase): Peters plus syndrome (OMIM:261540)
- BANF1 (barrier to autointegration nuclear assembly factor 1): Nestor-Guillermo progeria syndrome (OMIM:614008, 2/2)
- COL2A1 (collagen type II alpha 1 chain): Spondyloepiphyseal dysplasia congenita (ORPHA:94068, occasional); spondyloepiphyseal dysplasia congenita (OMIM:183900)
- COLEC11 (collectin subfamily member 11): 3MC syndrome 2 (OMIM:265050, 4/10)
- DYSF (dysferlin): Dysferlin-related limb-girdle muscular dystrophy R2 (ORPHA:268, very rare)
- ECEL1 (endothelin converting enzyme like 1): distal arthrogryposis type 5D (OMIM:615065, 3/7)
- EXTL3 (exostosin like glycosyltransferase 3): Skeletal dysplasia-T-cell immunodeficiency-developmental delay syndrome (ORPHA:508533, occasional)
- FGFR2 (fibroblast growth factor receptor 2): Apert syndrome (OMIM:101200, 13/36)
- FHL1 (four and a half LIM domains 1): Uruguay faciocardiomusculoskeletal syndrome (OMIM:300280)
- FILIP1 (filamin A interacting protein 1): neuromuscular disorder, congenital, with dysmorphic facies (OMIM:620775, 5/5)
- FLNA (filamin A): frontometaphyseal dysplasia 1 (OMIM:305620, 5/11); Frontometaphyseal dysplasia (ORPHA:1826, frequent)
- HRAS (HRas proto-oncogene, GTPase): Costello syndrome (OMIM:218040)
- LTBP3 (latent transforming growth factor beta binding protein 3): geleophysic dysplasia 3 (OMIM:617809, 2/3)
- MAP3K7 (mitogen-activated protein kinase kinase kinase 7): Frontometaphyseal dysplasia (ORPHA:1826, frequent)
- PTPN11 (protein tyrosine phosphatase non-receptor type 11): LEOPARD syndrome 1 (OMIM:151100)
- RECQL4 (RecQ like helicase 4): Baller-Gerold syndrome (OMIM:218600)
- SALL4 (spalt like transcription factor 4): IVIC syndrome (OMIM:147750)
- SHOX (SHOX homeobox): Leri-Weill dyschondrosteosis (OMIM:127300)
- SMC1A (structural maintenance of chromosomes 1A): Cornelia de Lange syndrome 2 (OMIM:300590)
- SMC3 (structural maintenance of chromosomes 3): Cornelia de Lange syndrome 3 (OMIM:610759, 6/12)
- TRAPPC2 (trafficking protein particle complex subunit 2): Spondyloepiphyseal dysplasia tarda (ORPHA:93284, occasional)

Further genes annotated to more specific terms (151):
LAMA2, MYL11, PTH1R, POR, COLEC10, FZD2, COL27A1, CPT2, MAPK1, ALDH18A1, EZH2, PIGY, TMEM43, SELENON, SCARF2, CSGALNACT1, ESCO2, LMNA, HOXA11, LARGE1, PLOD1, ANO5, CAPN3, SLC26A2, COL25A1,
TPM3, MYH3, MASP1, DONSON, RSPO2, ALPK3, LBR, ABCC9, DMD, MAP3K20, TRPV4, ASXL1, GJB2, NALCN, SYT2, SLC25A46, LMX1B, TOR1A, HS2ST1, B3GAT3, COL9A3, MYL2, TFAP2A, GTPBP2, THOC2,
KLC4, FKBP10, ITGA7, JAG2, FBN1, KY, KCNK9, HDAC8, MYL1, MATN3, ERGIC1, COL12A1, NPR2, ACTA1, PPP2R3C, SVIL, DDR2, TAF4, SPRED2, MMP13, GPC6, IFITM5, SYNE2, TFE3, SF3B4,
RAB33B, COMP, NIPBL, MET, TBX15, TBX5, CLCF1, COL6A3, GLDN, STXBP1, TONSL, ITCH, ERCC1, TMEM222, FBN2, UBA1, GTPBP1, GNB2, BGN, COL6A1, PCNT, PLOD3, PIGA, RNU4ATAC, DYM,
MED12, PTDSS1, SMAD6, SFRP4, ERLIN2, ERI1, FBXO28, PLOD2, RMRP, SYNE1, PIK3C2A, BPNT2, COL6A2, ROR2, ERCC6, SLC29A3, SCN4A, WNT5A, FLNB, DVL1, EMD, CRLF1, OPA3, ATR, SCYL2,
SLC39A8, DST, CHST3, LIFR, ATP7A, SPRTN, MYOT, GNS, PYCR1, MECOM, FGFR3, SLC6A9, SNRPB, TPM2, KIF22, HACD1, PSTPIP1, TDO2, PSMB8, LGI4, GNB1, WNT7A, FDFT1, TBX3, STAG1,
RSPRY1
